Gene list: ADAR
Species: Homo sapiens
Database: Enrichr library Enrichr Submissions TF-Gene Coocurrence
Set type: genes that most often occur with a transcription factor in gene lists submitted by users
Resource: http://amp.pharm.mssm.edu/Enrichr

Genes (299):
ACLY, ACTB, ACTG1, ACTN1, ACTN4, ACTR3, AGRN, AHNAK, ALDOA, ANXA1, ANXA2, APP, ARF4, ATF3, ATP1A1, ATP1B1, ATP2A2, ATP5F1B, AURKB, B2M, BASP1, BHLHE40, BST2, BTG1, CALR,
CAPN2, CCND1, CCT3, CD274, CD44, CD47, CD74, CDKN1A, CEBPB, CFL1, CLIC4, CLTC, CMPK2, COTL1, CSRP1, CSTB, CTDSP2, CTSB, CTSC, CTSS, CXCL10, DDIT4, DDOST, DDR2, DDX17,
DDX21, DDX3X, DDX5, DDX60, DHX15, DHX58, DHX9, DNAJA1, DNPEP, DPYSL2, DTX3L, DUSP1, DYNC1H1, EEF1A1, EEF2, EGR1, EIF1, EIF2AK2, EIF4A2, EIF4G1, EIF4G2, ENO1, EPRS1, EPSTI1, EZR,
FASN, FLNA, FLNB, FN1, FOS, FTH1, GAPDH, GBP2, GBP3, GBP4, GLUL, GNAS, GPI, GRN, HDGF, HELZ2, HERC6, HIF1A, HLA-A, HLA-B, HNRNPA1, HNRNPA2B1, HNRNPC, HNRNPD, HNRNPH1,
HNRNPK, HNRNPM, HNRNPR, HNRNPU, HOOK1, HOOK2, HSP90AA1, HSP90AB1, HSP90B1, HSPA5, HSPA8, HSPB1, HSPD1, HSPH1, ICAM1, IFI16, IFI27, IFI35, IFI44, IFI44L, IFI6, IFIH1, IFIT1, IFIT2, IFIT3,
IFITM1, IFITM2, IFITM3, ILF2, ILF3, IQGAP1, IRF1, IRF7, IRF9, ISG15, ISG20, ITM2C, JUN, JUNB, KHDRBS1, KLF6, KPNA2, KPNB1, LAP3, LARP1, LASP1, LDHA, LGALS1, LGALS3, LGALS3BP,
LGALS9, LMNA, LMNB1, LRIG1, LY6E, MARCKS, MARCKSL1, MATR3, MCL1, MKI67, MOV10, MRPS12, MRPS7, MSN, MT2A, MX1, MX2, MYC, MYD88, MYH9, NAMPT, NAP1L1, NAPSA, NCOA3, NDRG1,
NFKBIA, NLRC5, NMI, NONO, NPM1, NPPC, NUCLEOLIN, OAS1, OAS2, OAS3, OASL, P4HB, PABPC1, PARP1, PARP12, PARP14, PARP9, PFKP, PFN1, PGK1, PKM, PKN1, PLEC, PLSCR1, PML,
PNPT1, POLR1B, POLR1G, PPA1, PRDX1, PRKCSH, PRNP, PRRC2C, PSAP, PSMB10, PSMB8, PSMB9, PSME1, PSME2, PTBP1, PTMA, PXDN, RACK1, RAN, RCC2, RIGI, RNF213, RPL13A, RPL3, RPL4,
RPL5, RPL8, RPLP0, RPS2, RPS24, RPS3, RPS6, RPS8, RSAD2, RTN4, RTP4, S100A10, S100A11, SAMD9L, SAMHD1, SAT1, SERBP1, SET, SF3B1, SFPQ, SHISA5, SLC2A1, SLC38A2, SLC3A2, SLC7A5,
SLFN5, SP100, SP110, SQSTM1, SRRM2, SRSF1, STAT1, STAT2, STAT3, TAGLN2, TAP1, TAP2, TAPBP, TDRD7, TFRC, THBS1, TMPO, TMSB10, TNFAIP3, TNFSF10, TOP1, TOP2A, TPM3, TRAF3, TRAFD1,
TRIM21, TRIM25, TUBA1A, TUBA1B, TUBA1C, TUBB, TXNIP, UBA7, UBC, UBE2L6, USP18, VIM, WARS1, XAF1, YBX1, YWHAB, YWHAG, YWHAQ, YWHAZ, ZBP1, ZC3HAV1, ZFP36, ZFP36L1, ZNFX1
